Organism: Homo sapiens
Source: miEAA, HMDD precursor

microRNAs (4):
- hsa-mir-144
- hsa-mir-195
- hsa-mir-23b
- hsa-mir-30d

microRNA set: Diabetic Cardiomyopathies
